# Heart-L2-Pericyte

Organism: Homo sapiens
Source: Enrichr library Azimuth 2023
Set type: marker genes of a cell type
Resource: https://azimuth.hubmapconsortium.org/

Genes (9):
AGT PDGFRB FRMD3 GUCY1A2 DLC1 EPS8 EGFLAM ABCC9 PLA2G5
